mesenchymal stromal cell
Homo sapiens, Harmonizome dataset TISSUES Text-mining Tissue Protein Expression Evidence Scores

Fibroblast-like cells that can be isolated from a variety of tissues, such as bone marrow, periosteum, trabecular bone, adipose tissue, synovium, skeletal muscle, dental pulp. (BRENDA Tissue and Enzyme Source Ontology, BTO_0003952)

Set type: tissue
Association: protein-tissue associations from automated text-mining of biomedical literature
Measurement: association by text-mining

Genes (209):
THY1 CD34 MCAM CD44 RUNX2 CXCL12 ALPL KRTAP13-3 BMP2 ALPG ALPP BGLAP ACAN NGFR NANOG IDO1 SOX9 SOX2 SPP1 NES WNT5A FGF2 IBSP PSMA7 HBA1
HBA2 CXCR4 VCAM1 HLA-G SP7 VEGFA ITGA5 FN1 IGF1 COL2A1 BDNF FOXP3 IL6 ZNF267 HLA-C MMP13 UPRT FABP4 GATA4 INHBE PROM1 KLF4 TERT RPL13A YWHAZ
PKIG GEMIN5 COL10A1 PDIA6 IGFBP2 CD4 VWF IL10 CD38 C1QTNF3 STAT3 PPARG ITGAM CCL2 JAG1 TCF4 NOTCH1 CCL5 KCNH1 ZNF2 MAP3K14 ANGPTL5 FSTL1 TNK1 MYH13
KDR ICAM1 CXCL13 CD19 TLR3 CDH2 THPO JAK2 HOXB4 TNNI3 ANXA5 KRT3 EPO ANGPT1 MMP14 CCL25 DPPA5 CD46 TBX1 PDGFB BMP7 AKT1 CDH11 CD69 SPARC
DLK1 NRG4 GCFC2 TLR4 DLX5 BMP4 FLT3 PDXK PUM1 TIMP1 DKK1 LGALS1 CDY2A ACTC1 INS GFAP FGF1 TNNT2 ADGRE5 NECTIN2 ADIG TGFB1 COL1A1 BMP6 SLC25A30
CSF3 GLCE ALB GJA1 DLL3 DMD KCNH5 CD80 NCAM1 SFTPC ARHGEF25 MFAP5 TNFSF13B TNFRSF13C GDNF IVD DNER FLT1 ARG1 MST1 TNFRSF11B THBS2 MEF2C EPHA6 SPINT2
FGFR2 IL3RA MYOG EPHA8 EPOR CDY1B CD163 CD86 PDGFRA ANGPTL1 LGALS9 TNF ABCC11 MSC MET MST1R CSF2 PRDM14 CXCL2 IL11 TSPO MYLIP HIF1A TNFSF10 CDKN2B
CXCL5 WNT10B KLRK1 MMP2 WNT2 TLR2 CASP3 ITGB1 NRG3 DCAF6 MMP9 FRZB MYL12B TPCN1 GDF3 TFRC NGF WNT3A SFRP1 LIG4 ULBP3 GDI2 PCNA FAP TLR6
GGCX CD200 JAK1 CBL COL7A1 EPHB4 IGF2 SH3BP2 IL7
